Organism: Candida dubliniensis CD36
Source: Gene Ontology annotations
Aspect: biological process
Evidence codes: IEA electronic annotation

Genes annotated directly (1):
- CD36_10560 (microtubule-binding protein): acts upstream of or within, IEA

GO term: nuclear migration involved in conjugation with cellular fusion
The microtubule-based movement of nuclei towards one another as a prelude to karyogamy in organisms undergoing conjugation with cellular fusion.
Identifier: GO:0000743
Synonyms: nuclear congression
Parent terms: is a nuclear migration along microtubule; part of conjugation with cellular fusion
